# positive regulation of triglyceride storage

Organism: Xenopus tropicalis
Source: Gene Ontology annotations
Aspect: biological process
Evidence codes: IBA biological aspect of ancestor

Any process that increases the rate, frequency or extent of sequestering of triglyceride. Triglyceride sequestration is the process of binding or confining any triester of glycerol such that it is separated from other components of a biological system.

Genes annotated directly (3):
- LOC101734278 (perilipin-2-like): involved in, IBA
- plin2 (perilipin 2): involved in, IBA
- plin3 (perilipin 3): involved in, IBA

Identifier: GO:0010890
Synonyms: positive regulation of sequestering of triacylglycerol; positive regulation of sequestering of triglyceride; positive regulation of triglyceride sequestration
Parent terms: is a positive regulation of lipid storage; is a regulation of triglyceride storage
Regulates: positively regulates triglyceride storage
